# cell migration

Organism: Mus musculus
Source: miEAA, miRPathDB GO Biological process mature

microRNAs (2):
- mmu-miR-133b-3p
- mmu-miR-2861
